MP:0008259 abnormal optic disc morphology
Mus musculus, Enrichr library MGI Mammalian Phenotype 2017

Set type: genes associated with a phenotype

Genes (12):
Aif1, Dnase1l2, Egr1, Gdf6, Mapkapk2, Pard3, Pax2, Pitx2, Rcc2, Rxfp2, Rxra, Smoc1
